GO term: GPI anchor metabolic process
Species: Caenorhabditis elegans
Database: Gene Ontology annotations
Description: The chemical reactions and pathways involving glycosylphosphatidylinositol anchors, molecular mechanisms for attaching membrane proteins to the lipid bilayer of cell membranes. Structurally they consist of a molecule of phosphatidylinositol to which is linked, via the C-6 hydroxyl of the inositol, a carbohydrate chain. This chain is in turn linked to the protein through an ethanolamine phosphate group, the amino group of which is in amide linkage with the C-terminal carboxyl of the protein chain, the phosphate group being esterified to the C-6 hydroxyl of the terminal mannose of the core carbohydrate chain.
Identifier: GO:0006505
Synonyms: glycosylphosphatidylinositol metabolic process; glycosylphosphatidylinositol metabolism; GPI anchor metabolism
Parent terms: is a glycerophospholipid metabolic process; is a glycolipid metabolic process
Child terms with annotated genes: GPI anchor biosynthetic process (29)
Aspect: biological process
Evidence codes: IEA electronic annotation

Genes annotated directly (3):
- pgap-3 (Post-GPI attachment to proteins factor 3): involved in, IEA
- pigm-1 (GPI alpha-1,4-mannosyltransferase I, catalytic subunit): involved in, IEA
- pigw-1 (Phosphatidylinositol-glycan biosynthesis class W protein): involved in, IEA

Further genes annotated to more specific terms (26):
pigb-1, bus-24, F49E8.8, ZK792.7, T23B12.5, F35C11.4, pigu-1, F36H9.5, arv-1, Y38F1A.8, pigk-1, mppe-1, pigv-1, F49E12.12, pgap-2, Y48E1B.17, pigs-1, piga-1, ZK185.4, pigc-1, pign-1, pigg-1, pigq-1, pigl-1, C14B9.3,
pigo-1
